Gene set: heart field specification
Species: Danio rerio
Database: FishEnrichr library Phenotype GeneRIF Predicted zscore
Set type: genes predicted for the term from their co-expression with genes already linked to it

Genes (93):
- nkx2.7 (NK2 transcription factor related 7)
- tgfb3 (transforming growth factor, beta 3)
- tbx5a (T-box transcription factor 5a)
- bmp10 (bone morphogenetic protein 10)
- popdc2 (popeye domain cAMP effector 2)
- vangl2 (VANGL planar cell polarity protein 2)
- itga5 (integrin subunit alpha 5)
- jam3b (junctional adhesion molecule 3b)
- avpr1aa (arginine vasopressin receptor 1Aa)
- plod1a (procollagen-lysine, 2-oxoglutarate 5-dioxygenase 1a)
- gsc (goosecoid)
- mylk3 (myosin light chain kinase 3)
- gas6 (growth arrest specific 6)
- wls (Wnt ligand secretion mediator)
- wnt5b (wingless-type MMTV integration site family, member 5b)
- gata5 (GATA binding protein 5)
- aplnrb (apelin receptor b)
- hspb7 (heat shock protein family B (small) member 7)
- ror2 (receptor tyrosine kinase-like orphan receptor 2)
- cav1 (caveolin 1)
- ewsr1a (EWS RNA binding protein 1a)
- notch1b (notch receptor 1b)
- aqp8a.1 (aquaporin 8a, tandem duplicate 1)
- fzd7a (frizzled class receptor 7a)
- foxc1a (forkhead box C1a)
- akap12b (A-kinase anchoring protein 12b)
- lama5 (laminin subunit alpha 5)
- cers2b (ceramide synthase 2b)
- ccdc80 (coiled-coil domain containing 80)
- yap1 (Yes1 associated transcriptional regulator)
- mcamb (melanoma cell adhesion molecule b)
- tbxta (T-box transcription factor Ta)
- smo (smoothened, frizzled class receptor)
- dtnba (dystrobrevin, beta a)
- flncb (filamin C, gamma b (actin binding protein 280))
- nkx2-5 (NK2 homeobox 5)
- akt2 (AKT serine/threonine kinase 2)
- hspb11 (heat shock protein, alpha-crystallin-related, b11)
- snai1a (snail family zinc finger 1a)
- zeb1b (zinc finger E-box binding homeobox 1b)
- tnnt2a (troponin T type 2a (cardiac))
- cemip2 (cell migration inducing hyaluronidase 2)
- msrb3 (methionine sulfoxide reductase B3)
- arf1 (ARF GTPase 1)
- sec31a (SEC31 homolog A, COPII coat complex component)
- heg1 (heart development protein with EGF like domains 1)
- tgfb2 (transforming growth factor, beta 2)
- gata4 (GATA binding protein 4)
- tbx20 (T-box transcription factor 20)
- kdr (kinase insert domain receptor (a type III receptor tyrosine kinase))
- krt8 (keratin 8)
- nog1 (noggin 1)
- amotl2a (angiomotin like 2a)
- lrrc39 (leucine rich repeat containing 39)
- crabp2b (cellular retinoic acid binding protein 2, b)
- ybx1 (Y box binding protein 1)
- sox32 (SRY-box transcription factor 32)
- rock2a (rho-associated, coiled-coil containing protein kinase 2a)
- kcnh6a (potassium voltage-gated channel subfamily H member 6a)
- lamb1a (laminin subunit beta 1a)
- ephb4a (eph receptor B4a)
- trim63a (tripartite motif containing 63a)
- dld (deltaD)
- myo18ab (myosin XVIIIA b)
- ism1 (isthmin 1)
- rnf207b (ring finger protein 207b)
- mttp (microsomal triglyceride transfer protein)
- pard6gb (par-6 family cell polarity regulator gamma b)
- her1 (hairy-related 1)
- alcama (activated leukocyte cell adhesion molecule a)
- dusp6 (dual specificity phosphatase 6)
- efnb2b (ephrin B2b)
- ephb4b (eph receptor B4b)
- trpv4 (transient receptor potential cation channel, subfamily V, member 4)
- nppb (natriuretic peptide B)
- osr1 (odd-skipped related transcription factor 1)
- angptl2b (angiopoietin like 2b)
- nppa (natriuretic peptide A)
- cmlc1 (cardiac myosin light chain-1)
- foxc1b (forkhead box C1b)
- myh10 (myosin, heavy chain 10, non-muscle)
- gpib (glucose-6-phosphate isomerase b)
- actc2 (actin, alpha, cardiac muscle 2)
- lfng (LFNG O-fucosylpeptide 3-beta-N-acetylglucosaminyltransferase)
- ppp2r3a (protein phosphatase 2, regulatory subunit B'', alpha)
- foxa3 (forkhead box A3)
- gpc4 (glypican 4)
- fgf3 (fibroblast growth factor 3)
- ednraa (endothelin receptor type Aa)
- cdh2 (cadherin 2, type 1, N-cadherin (neuronal))
- vclb (vinculin b)
- cdh5 (cadherin 5)
- gata6 (GATA binding protein 6)
